# abdomen

Organism: Homo sapiens
Source: Harmonizome dataset TISSUES Curated Tissue Protein Expression Evidence Scores
Set type: tissue
Association: protein-tissue associations by integrating evidence from manual literature curation
Measurement: association by literature curation

1: The part of the body between the thorax and the pelvis; also: the cavity of this part of the trunk containing the chief viscera. 2: The posterior section of the body behind the thorax in an arthropod. (BRENDA Tissue and Enzyme Source Ontology, BTO_0000020)

Genes (9):
ID4, XPO5, LGALS3BP, GZMK, S100A8, SRI, IGKC, SERPINA1, KNG1
